Gene set: PMC4467436-oncotarget-06-6267-s002.xlsx-140527 cd44Cutoff txt-PAX6-M PAX6
Species: Homo sapiens
Database: Enrichr library Rummagene transcription factors
Study: PMC4467436
Set type: gene sets mined from supplementary tables of open-access papers
Resource: https://rummagene.com/

Genes (486):
ABCD2, ABHD8, ABLIM1, ABLIM2, ABRAXAS1, ACACB, ACOT6, ACSBG1, ACSL6, ACSS1, ACTN2, ADCYAP1R1, ADGRA3, ADGRB2, ADGRB3, ADHFE1, ADRB1, AHCYL1, AIFM3, ALDH1L1, ALDH6A1, AMER2, AMOT, ANGPTL1, ANK2,
ANKFN1, APC, AQP4, AQP6, AR, ARAP2, ARHGAP32, ARHGEF10L, ARHGEF26, ARHGEF6, ARL8A, ARMC2, ARNT2, ASTN1, ATP10A, ATP13A4, ATP1A2, ATP1B2, B3GLCT, BBOX1, BBS1, BBS2, BCAR3, BCKDHB, BCLAF3,
BDH2, BMAL1, BMPR1B, BOC, BRINP2, C1QTNF5, CA4, CA5B, CAB39L, CACHD1, CAMK2B, CAMK2G, CAPS2, CARMIL1, CASQ1, CATSPER3, CAVIN2, CBFA2T2, CCDC121, CCDC169-SOHLH2, CCDC177, CCDC190, CCDC40, CCDC81, CCL24,
CDC42EP4, CDH20, CDH4, CDIP1, CECR2, CEP83, CFAP126, CFAP184, CFAP418, CFAP43, CFAP52, CHST5, CHST6, CIPC, CKMT2, CLDN10, CLDN5, CLEC9A, CLIC5, CMTM4, COQ10A, CORO2B, CPE, CRIP3, CSPG5,
CST3, CST5, CSTPP1, CTH, CTNNA2, CTSF, CYP46A1, DAAM1, DAGLA, DAPK1, DBX2, DDIT4L, DENND2B, DGLUCY, DLEC1, DMD, DNAH7, DNAI7, DNAJB2, DPF2, DRC2, DRC3, DTNA, DTX1, DYNC2H1,
DZANK1, ECI1, EDN3, EDNRB, EFCAB12, EFCAB6, EGFR, ELOVL2, ELP4, EMID1, EMILIN3, EMX1, EMX2, ENKUR, ENTREP1, EPB41L4A, EPM2A, ERBB4, ERBIN, ESRRG, ETNPPL, EXPH5, EYA2, EZR, FAM107A,
FAM167A, FAM181A, FAM184A, FAM81A, FAT3, FAXDC2, FBXL7, FGF1, FGFR3, FMN2, FNBP1L, FOXJ1, FXYD1, GABRG1, GAS2L1, GATD1, GHRL, GJA1, GKAP1, GLI2, GLIPR1L2, GMPR, GPR37L1, GPR75, GPRC5B,
GRAMD1C, GRAMD2B, GRIK1, GRIN2C, GRM1, GSG1L, GSTM1, GSTM5, GZF1, HEATR4, HEPACAM, HERC6, HES1, HIF3A, HOGA1, HOPX, HSD17B14, HSD17B6, HVCN1, HYDIN, ICA1L, ID4, IFI44L, IFT140, IL17D,
IQCK, IQUB, ITGB8, ITPKB, IZUMO4, KANK3, KAT2B, KATNIP, KBTBD4, KCNA2, KCNJ10, KCNJ6, KCNN2, KCTD1, KIF21A, KLF15, KLF9, KLHDC1, KLHDC9, KLHL25, KLHL26, KNDC1, LFNG, LGI1, LGI4,
LGR6, LHFPL6, LIFR, LIX1, LMO3, LMOD1, LPIN2, LRP4, LRRC43, LRRC56, LRRC75A, LRTOMT, LYNX1, LYNX1-SLURP2, LYPD6, MAB21L1, MAEL, MAP6, MASP1, MAST4, MED29, MED9, MEOX2, MFRP, MMP28,
MORN5, MPL, MPPED2, MROH7, MTARC2, MTERF2, MTMR3, MYBPC1, MYH7B, MYO5C, NADK2, NCAN, NCOA1, NDP, NDRG2, NDRG4, NEK11, NELL2, NFIA, NFIX, NHSL1, NME9, NPAS3, NPHP1, NPNT,
NPY2R, NR2E1, NR3C2, NRG3, NRL, NTRK3, NTSR2, ODAD1, OLFM2, OLFM4, OPLAH, OSBPL2, OSBPL6, OTOS, P2RY1, P2RY14, PACRG, PAPLN, PAQR6, PAQR8, PARD3B, PAX6, PBXIP1, PCDH19, PCDH8,
PCDH9, PEBP4, PER1, PGAM2, PHKG1, PHYHD1, PHYHIPL, PI16, PIPOX, PLA2G4C, PLA2G5, PLAAT5, PLCH1, PLEKHA7, PLEKHG1, PLIN1, PLPPR4, PNMA2, PON2, POU3F2, POU6F1, PPARGC1A, PPFIA1, PPM1K, PPP1R1B,
PPP1R1C, PPP2R5A, PRDM11, PRDM16, PRDM5, PRELID3A, PRELP, PRODH, PSD2, PTPRA, PTPRB, PURG, PYGM, RAB37, RABL2A, RABL2B, RAET1E, RAET1G, RAET1L, RANBP3L, RASA4, RASA4B, RASGRP1, RASGRP2, RAVER2,
RDH12, RDH5, REEP2, REEP5, RFTN2, RFX2, RFX4, RGCC, RGMA, RGN, RGS12, RGS20, RGS9, RIBC1, RIC3, RIDA, RIPOR2, ROBO2, ROBO3, RORB, RSPH1, RSPH14, RSPH4A, RTL5, RTL9,
RUNDC3B, RYR1, SASH1, SAXO6, SCGB1A1, SEMA6A, SERPINI2, SEZ6, SHROOM3, SIPA1L3, SIRPA, SIRPB1, SIRPG, SIRT3, SKIDA1, SLC14A1, SLC15A2, SLC18B1, SLC1A2, SLC1A3, SLC20A2, SLC22A5, SLC24A4, SLC25A18, SLC27A1,
SLC27A5, SLC38A3, SLC39A12, SLC41A1, SLC4A4, SLC52A3, SLC6A1, SLC6A11, SLC6A12, SLC7A10, SLC7A11, SLC8A1, SLCO1A2, SLCO1C1, SMAD9, SMARCA2, SNCAIP, SNN, SNTA1, SOHLH2, SOX21, SOX9, SPACA5, SPACA5B, SPATA1,
SPEF1, SRPK3, SSBP2, STK33, STON2, STOX1, SUMF2, SYTL4, TAS1R1, TEKT2, THRA, TIGD3, TLE1, TMEM178A, TMEM38A, TMEM47, TMEM74, TMIE, TMTC2, TOB1, TOB2, TOMT, TP53BP2, TRPM3, TSLIG3C,
TSNAXIP1, TSPAN3, TSPAN5, TTPA, UBQLNL, UGT2A1, UPP2, USHBP1, USP2, VPS13D, VSIG1, VSX1, VWA3A, WASF3, WDR49, WDR91, WFIKKN2, WFS1, YPEL3, YTHDC1, ZFYVE21, ZHX3, ZIC2, ZIC5, ZMAT1,
ZMYND12, ZNF124, ZNF136, ZNF287, ZNF385A, ZNF444, ZNF446, ZNF471, ZNF521, ZNF670, ZNRF3
